# branched-chain-amino-acid:2-oxoglutarate transaminase activity

Organism: Bos taurus
Source: Gene Ontology annotations
Aspect: molecular function
Evidence codes: IEA electronic annotation

Catalysis of the reaction: a branched-chain amino acid (L-leucine, L-isoleucine and L-valine) + 2-oxoglutarate = L-glutamate + a 2-oxocarboxylate derived from the branched-chain amino acid.

Genes annotated directly (3):
- BCAT2 (branched chain amino acid transaminase 2): enables, IEA
- BCAT1 (branched chain amino acid transaminase 1): enables, IEA
- LOC785193 (branched-chain-amino-acid aminotransferase, cytosolic-like): enables, IEA

Identifier: GO:0004084
Synonyms: branched-chain amino acid aminotransferase activity; branched-chain-amino-acid transaminase activity
Parent terms: is a amino acid transaminase activity
Child terms with annotated genes: L-leucine:2-oxoglutarate transaminase activity (2); L-valine:2-oxoglutarate transaminase activity (2); L-isoleucine:2-oxoglutarate transaminase activity (2)
